Organism: Mus musculus
Source: Alliance of Genome Resources curated wild-type expression (part 3 of 3)
Aspect: anatomical structure

Genes expressed here, continued:
- Trp53bp2: (TS22, RNA in situ) PMID:14681479
- Hoxa2: (TS22, RNA in situ) PMID:14681479
- Acad9: (TS22, RNA in situ) PMID:14681479
- Paxbp1: (TS22, RNA in situ) PMID:12466854; (TS22, RNA in situ) PMID:14681479
- Morc3: (TS22, RNA in situ) PMID:12466854
- Hes6: (TS22, RNA in situ) PMID:14681479; (TS25, immunohistochemistry) PMID:25149275; 1 more
- Usp8: (TS24, immunohistochemistry) PMID:20633544
- Brwd1 (bromodomain and WD repeat domain containing 1): (TS22, RNA in situ) PMID:14681479; (TS22, RNA in situ) PMID:12466854
- Gart: (TS22, RNA in situ) PMID:14681479
- Fzd1: (TS22, RNA in situ) PMID:14681479
- Nme7: (TS22, RNA in situ) PMID:14681479
- Tle3: (TS22, RNA in situ) PMID:14681479
- Galnt17: (TS22, RNA in situ) PMID:14681479
- Rnaset2b: (TS22, RNA in situ) PMID:14681479
- Klf2: (TS22, RNA in situ) PMID:14681479
- Myo15a: (TS27, RNA in situ) PMID:22105175; (TS27, RNA in situ) PMID:21519551; 7 more
- Septin1: (TS28, RT-PCR) PMID:22575789
- Lancl1: (TS22, RNA in situ) PMID:14681479
- Gnmt: (TS25, RT-PCR) PMID:21519551; (TS21, RT-PCR) PMID:21519551; 1 more
- Gsto1: (TS22, RNA in situ) PMID:14681479
- Rfx1: (TS22, western) PMID:31956913; (TS21, western) PMID:31956913; 1 more
- Parva: (TS22, RNA in situ) PMID:14681479
- Prox1: (TS22, immunohistochemistry) PMID:22159122; (TS22, RT-PCR) PMID:22159122; 15 more
- Atp5f1c: (TS22, RNA in situ) PMID:14681479
- Cldn22: (TS23, RNA in situ) PMID:21267068
- Gstm2: (TS22, RNA in situ) PMID:14681479
- Tmem50b: (TS22, RNA in situ) PMID:14681479
- Nfia: (TS22, RNA in situ) PMID:14681479
- Bco1: (TS22, RNA in situ) PMID:14681479
- Nars1: (TS22, RNA in situ) PMID:14681479
- Dkk3: (TS27, RNA in situ) PMID:26859490; (TS27, RT-PCR) PMID:26859490; 3 more
- Sult2b1 (sulfotransferase family, cytosolic, 2B, member 1): (TS22, RNA in situ) PMID:14681479
- Lrrc3: (TS22, RNA in situ) PMID:14681479
- Enpep: (TS23, RNA in situ) PMID:21267068
- Serpinb6a: (TS26, RNA in situ) PMID:20451170; (TS28, immunohistochemistry) PMID:20451170; 2 more
- Cdk4: (TS22, RNA in situ) PMID:14681479
- Ubash3a: (TS22, RNA in situ) PMID:12466854
- Gata2: (TS22, RNA in situ) PMID:14681479
- Galk2: (TS22, RNA in situ) PMID:14681479
- Ube3b: (TS22, RNA in situ) PMID:14681479
- Akr1a1: (TS22, RNA in situ) PMID:14681479
- Otp: (TS22, RNA in situ) PMID:14681479
- Actr3: (TS28, RT-PCR) PMID:30833597
- Trpm4: (TS27, RT-PCR) PMID:19834762; (TS26, RT-PCR) PMID:19834762; 2 more
- Ndufv3: (TS22, RNA in situ) PMID:12466854
- Kpna4: (TS22, RNA in situ) PMID:14681479
- Kcne2: (TS22, RNA in situ) PMID:14681479
- Prpf40a: (TS22, RNA in situ) PMID:14681479
- Trpm3: (TS27, RT-PCR) PMID:19834762; (TS28, RT-PCR) PMID:19834762; 2 more
- Arid1a (AT-rich interaction domain 1A): (TS22, RNA in situ) PMID:14681479
- Rrm1: (TS22, RNA in situ) PMID:14681479
- Fzd6 (frizzled class receptor 6): (TS22, RNA in situ) PMID:14681479
- Lin28a (lin-28 homolog A): (TS22, RT-PCR) PMID:32246510; (TS26, RT-PCR) PMID:32246510
- Mapk3: (TS22, RNA in situ) PMID:14681479
- Rbfox3: (TS28, RT-PCR) PMID:30753104
- Foxd2: (TS22, RNA in situ) PMID:14681479
- Epha5: (TS27, RT-PCR) PMID:12684176
- Foxd1: (TS22, RNA in situ) PMID:14681479
- Nectin1 (nectin cell adhesion molecule 1): (TS22, immunohistochemistry) PMID:21798896; (TS26, RNA in situ) PMID:21798896
- Ephb4: (TS27, RT-PCR) PMID:12684176
- Pttg1ip: (TS22, RNA in situ) PMID:12466854
- Mia: (TS25, RT-PCR) PMID:11161796
- Atp1a2 (ATPase, Na+/K+ transporting, alpha 2 polypeptide): (TS23, RNA in situ) PMID:21267068; (TS22, RNA in situ) PMID:14681479
- Sv2a: (TS22, RNA in situ) PMID:14681479
- Agpat3: (TS22, RNA in situ) PMID:14681479
- Ccna2: (TS22, RNA in situ) PMID:14681479
- Dlx2: (TS22, RNA in situ) PMID:14681479
- Sema6a (sema domain, transmembrane domain (TM), and cytoplasmic domain, (semaphorin) 6A): (TS23, RNA in situ) PMID:21267068
- Eva1c: (TS23, RNA in situ) PMID:21267068; (TS22, RNA in situ) PMID:12466854; 1 more
- Pld3: (TS22, RNA in situ) PMID:14681479
- Aqp7: (TS28, RT-PCR) PMID:12031518; (TS28, immunohistochemistry) PMID:12031518
- Chst15: (TS22, RNA in situ) PMID:14681479
- Gpx8: (TS22, RNA in situ) PMID:14681479
- Zfp788: (TS22, RNA in situ) PMID:14681479
- Trpc2: (TS28, RT-PCR) PMID:19834762; (TS26, RT-PCR) PMID:19834762; 2 more
- Mir376b: (TS27, RT-PCR) PMID:23136997; (TS23, RT-PCR) PMID:23136997; 1 more
- Kif5b: (TS22, RNA in situ) PMID:14681479
- Abcd3: (TS22, RNA in situ) PMID:14681479
- Foxi1: (TS22, RNA in situ) PMID:14681479
- Wars2: (TS22, RNA in situ) PMID:14681479
- Gria1 (glutamate receptor, ionotropic, AMPA1 (alpha 1)): (TS22, RNA in situ) PMID:14681479; (TS22, RNA in situ) PMID:17953485
- Kcnma1: (TS28, immunohistochemistry) PMID:30108230
- Pkia (protein kinase inhibitor, alpha): (TS22, RNA in situ) PMID:14681479
- Cnr1: (TS22, RNA in situ) PMID:14681479
- Cadm1: (TS23, RNA in situ) PMID:21267068
- Dars1: (TS22, RNA in situ) PMID:14681479
- Sgms1: (TS22, RNA in situ) PMID:14681479
- Acad8: (TS22, RNA in situ) PMID:14681479
- Atp6v1d: (TS22, RNA in situ) PMID:14681479
- Barhl1: (TS22, RNA in situ) PMID:12091321
- Aoc3: (TS20, immunohistochemistry) PMID:18729210; (TS22, immunohistochemistry) PMID:18729210
- Gpx3: (TS22, RNA in situ) PMID:14681479
- Plcb4: (TS22, RNA in situ) PMID:14681479
- Otx2: (TS23, RNA in situ) PMID:21267068; (TS22, RNA in situ) PMID:14681479
- Trpv1 (transient receptor potential cation channel, subfamily V, member 1): (TS25, RT-PCR) PMID:19834762; (TS26, RT-PCR) PMID:19834762; 2 more
- Sgk3 (serum/glucocorticoid regulated kinase 3): (TS22, RNA in situ) PMID:14681479
- Vit: (TS23, RNA in situ) PMID:21267068
- Runx1t1: (TS22, RNA in situ) PMID:14681479
- Slc16a10: (TS26, RT-PCR) PMID:21878515; (TS27, RT-PCR) PMID:21878515; 2 more
- Pard3: (TS24, immunohistochemistry) PMID:29229865
- Trim9: (TS22, RNA in situ) PMID:17953485; (TS22, RNA in situ) PMID:14681479
- Septin3: (TS28, RT-PCR) PMID:22575789
- Trpv2: (TS26, RT-PCR) PMID:19834762; (TS28, RT-PCR) PMID:19834762; 2 more
- Thbs1: (TS28, RT-PCR) PMID:24460873; (TS25, RNA in situ) PMID:24460873; 2 more
- Ntrk3: (TS22, RNA in situ) PMID:14681479
- Copg1: (TS22, RNA in situ) PMID:14681479
- Cyp24a1: (TS22, RNA in situ) PMID:14681479
- Plxna2: (TS22, RNA in situ) PMID:15661641
- Brip1: (TS23, RNA in situ) PMID:21267068
- Fgf20: (TS22, RT-PCR) PMID:35451126; (TS22, RNA in situ) PMID:14681479; 1 more
- Fzd2 (frizzled class receptor 2): (TS22, RNA in situ) PMID:17953485; (TS22, RNA in situ) PMID:14681479
- Efnb2: (TS27, RT-PCR) PMID:12684176
- Tubb3: (TS23, immunohistochemistry) PMID:29536590; (TS24, immunohistochemistry) PMID:39655644; 4 more
- Limk1: (TS27, western) PMID:30833597; (TS28, immunohistochemistry) PMID:30833597; 3 more
- Gapdh: (TS22, RNA in situ) PMID:14681479
- Pknox1: (TS22, RNA in situ) PMID:12466854
- Gsc: (TS22, RNA in situ) PMID:14681479; (TS23, RNA in situ) PMID:21267068
- Pde1b: (TS22, RNA in situ) PMID:17953485; (TS22, RNA in situ) PMID:14681479
- Wnt8b: (TS26, RT-PCR) PMID:12702652
- Dpm1: (TS22, RNA in situ) PMID:14681479
- Vdr: (TS22, RNA in situ) PMID:14681479
- Mapk6: (TS22, RNA in situ) PMID:14681479
- Ndufs1: (TS22, RNA in situ) PMID:14681479
- Traf4: (TS22, RNA in situ) PMID:14681479
- Tmod3: (TS22, RNA in situ) PMID:14681479
- Foxc2: (TS22, RNA in situ) PMID:14681479
- Ulk2: (TS22, RNA in situ) PMID:14681479
- Ankrd24: (TS23, RNA in situ) PMID:21267068
- Pbk: (TS22, RNA in situ) PMID:14681479
- Elk1: (TS22, RNA in situ) PMID:14681479
- Nectin3: (TS26, RNA in situ) PMID:21798896; (TS22, immunohistochemistry) PMID:21798896
- Igf2: (TS22, RNA in situ) PMID:14681479; (TS24, RT-PCR) PMID:22159122; 4 more
- Dusp6: (TS23, RNA in situ) PMID:21267068
- Thra: (TS22, RNA in situ) PMID:14681479
- Cfl1: (TS28, western) PMID:30833597; (TS28, immunohistochemistry) PMID:30833597; 1 more
- Ascl2: (TS22, RNA in situ) PMID:14681479
- Slc25a3: (TS22, RNA in situ) PMID:14681479
- Dct: (TS22, RNA in situ) PMID:14681479
- Tubb4a: (TS22, RNA in situ) PMID:14681479
- Eno1: (TS22, RNA in situ) PMID:14681479
- Tmem132c: (TS23, RNA in situ) PMID:21267068
- Aldoc: (TS22, RNA in situ) PMID:14681479
- Tle5: (TS22, RNA in situ) PMID:14681479
- Ttyh1: (TS22, RNA in situ) PMID:17953485; (TS22, RNA in situ) PMID:14681479
- Pou3f3: (TS22, RNA in situ) PMID:14681479
- Cryaa: (TS22, RNA in situ) PMID:12466854
- Fst: (TS20, RNA in situ) PMID:37237002; (TS23, RNA in situ) PMID:21267068
- Cdh19: (TS22, RNA in situ) PMID:14681479
- Prdx1: (TS22, RNA in situ) PMID:14681479
- Rrm2: (TS22, RNA in situ) PMID:14681479
- Hnrnpdl: (TS22, RNA in situ) PMID:14681479
- Becn1 (beclin 1, autophagy related): (TS27, RT-PCR) PMID:26235979; (TS26, RT-PCR) PMID:26235979; 1 more
- Cbx5: (TS22, RNA in situ) PMID:14681479
- Rarg: (TS26, RNA in situ) PMID:12464434
- Id1: (TS27, immunohistochemistry) PMID:18652815; (TS23, immunohistochemistry) PMID:18652815
- Atg4b: (TS27, RT-PCR) PMID:26235979; (TS26, RT-PCR) PMID:26235979; 1 more
- Glul: (TS22, RNA in situ) PMID:14681479
- Pcdh9: (TS22, RNA in situ) PMID:14681479
- Acadsb: (TS22, RNA in situ) PMID:14681479
- Cox5a (cytochrome c oxidase subunit 5A): (TS22, RNA in situ) PMID:14681479
- Pde8b: (TS22, RNA in situ) PMID:14681479
- Eno3: (TS22, RNA in situ) PMID:14681479
- Smim11: (TS22, RNA in situ) PMID:12466854; (TS22, RNA in situ) PMID:14681479
- Fkbp3 (FK506 binding protein 3): (TS22, RNA in situ) PMID:14681479
- Ap2b1: (TS22, RNA in situ) PMID:14681479
- Esco2: (TS22, RNA in situ) PMID:14681479
- Gstz1: (TS22, RNA in situ) PMID:14681479
- Rgs14: (TS27, immunohistochemistry) PMID:29229865
- Cemip2: (TS22, RNA in situ) PMID:14681479; (TS22, RNA in situ) PMID:17953485
- Man1a (mannosidase 1, alpha): (TS22, RNA in situ) PMID:14681479
- Ca2: (TS28, RNA in situ) PMID:23233153; (TS22, RNA in situ) PMID:14681479; 1 more
- Tyrp1: (TS22, RNA in situ) PMID:14681479
- Pkd2l2: (TS28, RT-PCR) PMID:19834762; (TS27, RT-PCR) PMID:19834762; 2 more
- Phc1 (polyhomeotic 1): (TS22, RNA in situ) PMID:14681479
- Pdgfra: (TS22, RNA in situ) PMID:14681479
- Apba2: (TS22, RNA in situ) PMID:14681479
- Otol1: (TS28, RT-PCR) PMID:21655225; (TS25, RT-PCR) PMID:21655225; 3 more
- Tecta (tectorin alpha): (TS28, RNA in situ) PMID:10023815; (TS23, RT-PCR) PMID:11711860; 8 more
- Islr2: (TS22, RNA in situ) PMID:14681479
- Mmp13: (TS28, RT-PCR) PMID:27085457; (TS28, immunohistochemistry) PMID:27085457
- Mccc1: (TS22, RNA in situ) PMID:14681479
- Tcf12: (TS22, RNA in situ) PMID:14681479
- Dusp1: (TS22, RNA in situ) PMID:14681479
- Cradd: (TS20, knock-in reporter) PMID:15865046
- Nudt21: (TS22, RNA in situ) PMID:14681479
- Lmo4: (TS23, immunohistochemistry) PMID:16597514
- Aldh18a1: (TS22, RNA in situ) PMID:14681479
- Eya4: (TS20, RNA in situ) PMID:18219393; (TS20, knock-in reporter) PMID:27626380; 1 more
- Uncx (UNC homeobox): (TS22, RNA in situ) PMID:14681479
- Pcdh20 (protocadherin 20): (TS23, RNA in situ) PMID:21267068
- Clic5: (TS27, immunohistochemistry) PMID:17021174; (TS22, RT-PCR) PMID:35451126; 2 more
- Mmp15: (TS22, RNA in situ) PMID:14681479
- Ivd: (TS22, RNA in situ) PMID:14681479
- Rnf149: (TS22, RNA in situ) PMID:14681479
- Tkt: (TS22, RNA in situ) PMID:14681479
- Fzd4 (frizzled class receptor 4): (TS22, RNA in situ) PMID:14681479
- Adcy3: (TS22, RNA in situ) PMID:14681479
- Mettl13: (TS28, immunohistochemistry) PMID:29408807
- Sstr1 (somatostatin receptor 1): (TS22, western) PMID:22986312; (TS22, RT-PCR) PMID:22986312
- Gata3: (TS22, immunohistochemistry) PMID:10447238; (TS23, immunohistochemistry) PMID:10447238; 5 more
- Lamp1: (TS28, immunohistochemistry) PMID:35394837
- Slc27a3: (TS22, RNA in situ) PMID:14681479
- Atp1b1: (TS22, RNA in situ) PMID:14681479
- Nucb1: (TS27, immunohistochemistry) PMID:29229865
- Msi1: (TS22, immunohistochemistry) PMID:15076722; (TS27, immunohistochemistry) PMID:15076722; 1 more
- Papss1: (TS22, RNA in situ) PMID:14681479
- Cbx1: (TS22, RNA in situ) PMID:14681479
- Sorcs2: (TS28, immunohistochemistry) PMID:28346477; (TS26, RNA in situ) PMID:24715575
- Cpz: (TS22, RNA in situ) PMID:14681479
- Bicral: (TS22, RNA in situ) PMID:14681479
- Kcnk1: (TS23, RNA in situ) PMID:21267068
- Sox11: (TS22, RNA in situ) PMID:14681479
- Sorcs3 (sortilin-related VPS10 domain containing receptor 3): (TS26, RNA in situ) PMID:24715575
- Ube3c: (TS22, RNA in situ) PMID:14681479
- Glmp: (TS23, RNA in situ) PMID:21267068
- Cad (carbamoyl-phosphate synthetase 2, aspartate transcarbamylase, and dihydroorotase): (TS22, RNA in situ) PMID:14681479
- Pkd1l2: (TS25, RT-PCR) PMID:19834762; (TS28, RT-PCR) PMID:19834762; 2 more
- Txnip: (TS22, RNA in situ) PMID:14681479
- Nt5m: (TS22, RNA in situ) PMID:14681479
- Lhx3: (TS27, immunohistochemistry) PMID:17604700; (TS24, immunohistochemistry) PMID:17604700; 3 more
- Slitrk6: (TS23, RNA in situ) PMID:21267068
- Myo1a: (TS27, RT-PCR) PMID:12736868
- Slc5a3: (TS22, RNA in situ) PMID:14681479
- Pla2g4e: (TS22, RNA in situ) PMID:14681479
- Comt: (TS22, RNA in situ) PMID:14681479
- Fgf13: (TS22, RNA in situ) PMID:14681479
- G3bp1: (TS22, RNA in situ) PMID:14681479
- Tenm3 (teneurin transmembrane protein 3): (TS22, RNA in situ) PMID:14681479
- Prmt2: (TS22, RNA in situ) PMID:14681479
- Gabrb2: (TS22, RNA in situ) PMID:17953485; (TS22, RNA in situ) PMID:14681479
- Kars1: (TS22, RNA in situ) PMID:14681479
- Rad54b: (TS22, RNA in situ) PMID:14681479
- Nudc: (TS22, RNA in situ) PMID:14681479
- Hspb8: (TS22, RNA in situ) PMID:14681479
- Slc7a14: (TS28, immunohistochemistry) PMID:35394837
- Ap2m1: (TS22, RNA in situ) PMID:14681479
- Ip6k1: (TS22, RNA in situ) PMID:14681479
- Ncoa6: (TS22, RNA in situ) PMID:14681479
- Tle2: (TS22, RNA in situ) PMID:14681479
- Lamp2: (TS28, immunohistochemistry) PMID:35394837
- Spast: (TS22, RNA in situ) PMID:14681479
- Map4k3 (mitogen-activated protein kinase kinase kinase kinase 3): (TS22, RNA in situ) PMID:14681479
- Sstr3: (TS28, immunohistochemistry) PMID:25149275
- Trpa1: (TS25, RT-PCR) PMID:19834762; (TS26, RT-PCR) PMID:19834762; 2 more
- Mirc35hg (microRNA cluster 35, host gene): (TS27, RT-PCR) PMID:28819115; (TS28, RT-PCR) PMID:28819115; 1 more
- Tm7sf3: (TS22, RNA in situ) PMID:14681479
- Sh3gl2 (SH3-domain GRB2-like 2): (TS22, RNA in situ) PMID:10816441
- Gas5: (TS22, RNA in situ) PMID:14681479
- Esr1: (TS22, RNA in situ) PMID:14681479
- Ddost: (TS22, RNA in situ) PMID:14681479
- Inpp5j: (TS22, RNA in situ) PMID:14681479
- Abtb2: (TS27, immunohistochemistry) PMID:29229865
- Rubie: (TS20, RNA in situ) PMID:22253730
- Ckmt1: (TS22, RNA in situ) PMID:14681479
- Tesk2: (TS28, RT-PCR) PMID:30833597; (TS22, RNA in situ) PMID:14681479
- Patz1 (POZ (BTB) and AT hook containing zinc finger 1): (TS22, RNA in situ) PMID:14681479
- Nr2f2: (TS22, RNA in situ) PMID:7947324; (TS22, RNA in situ) PMID:14681479
- Drd1: (TS22, RNA in situ) PMID:14681479
- Syt5: (TS22, RNA in situ) PMID:14681479
- Ippk: (TS22, RNA in situ) PMID:14681479
- Calb1: (TS27, immunohistochemistry) PMID:35975307; (TS24, immunohistochemistry) PMID:35975307; 6 more
- Grap: (TS28, RT-PCR) PMID:30610177; (TS25, RT-PCR) PMID:30610177
- Dtd1: (TS22, RNA in situ) PMID:14681479
- Lss: (TS22, RNA in situ) PMID:12466854; (TS22, RNA in situ) PMID:14681479
- Myo7a: (TS28, RNA in situ) PMID:34265170; (TS22, immunohistochemistry) PMID:16538679; 53 more
- Trpv6: (TS25, RT-PCR) PMID:19834762; (TS26, RT-PCR) PMID:19834762; 2 more
- Dnajc16: (TS22, RNA in situ) PMID:14681479
- Snw1: (TS22, RNA in situ) PMID:14681479
- Fzd10: (TS22, RNA in situ) PMID:14681479
- Zfand5 (zinc finger, AN1-type domain 5): (TS22, RNA in situ) PMID:14681479
- Apoe: (TS22, RNA in situ) PMID:14681479
- Cdkn1a: (TS22, RNA in situ) PMID:14681479; (TS28, RNA in situ) PMID:19854167; 1 more
- Rrm2b: (TS22, RNA in situ) PMID:14681479
- Pisd: (TS22, RNA in situ) PMID:14681479
- Prc1: (TS22, RNA in situ) PMID:14681479
- Mab21l1: (TS23, RNA in situ) PMID:21267068
- Dgkg: (TS22, RNA in situ) PMID:14681479
- Atm: (TS22, RNA in situ) PMID:14681479
- Rdh13: (TS22, RNA in situ) PMID:14681479
- Ccdc50: (TS27, RT-PCR) PMID:17503326; (TS27, immunohistochemistry) PMID:17503326; 3 more
- Frzb (frizzled-related protein): (TS27, RNA in situ) PMID:26859490; (TS28, RNA in situ) PMID:26859490; 2 more
- Il10rb: (TS22, RNA in situ) PMID:14681479; (TS22, RNA in situ) PMID:12466854
- Ca14: (TS27, RNA in situ) PMID:23233153; (TS28, RNA in situ) PMID:23233153
- Hmox2: (TS22, RNA in situ) PMID:14681479
- Cxadr: (TS23, RNA in situ) PMID:21267068
- Sfrp2: (TS21, immunohistochemistry) PMID:40558515
- Fgf8: (TS23, RNA in situ) PMID:37233921; (TS27, RT-PCR) PMID:11335076; 2 more
- Smpd2: (TS22, RNA in situ) PMID:14681479
- Gsx1: (TS22, RNA in situ) PMID:14681479
- Tbx1: (TS21, knock-in reporter) PMID:12913075
- Plcb3 (phospholipase C, beta 3): (TS22, RNA in situ) PMID:14681479
- Abcg4: (TS22, RNA in situ) PMID:14681479
- Bhlhe22: (TS22, RNA in situ) PMID:14681479; (TS24, RNA in situ) PMID:14643684
- Fgf1: (TS27, RT-PCR) PMID:11335076; (TS22, RNA in situ) PMID:14681479
- Elk3: (TS22, RNA in situ) PMID:14681479
- Tmem176b: (TS22, RNA in situ) PMID:14681479
- Prickle1: (TS26, immunohistochemistry) PMID:19379695
- Arg2: (TS22, RNA in situ) PMID:14681479
- Cth (cystathionine gamma lyase): (TS22, RNA in situ) PMID:14681479
- Tac1: (TS22, RNA in situ) PMID:14681479; (TS22, RNA in situ) PMID:17953485
- Hunk: (TS22, RNA in situ) PMID:12466854
- Kremen1: (TS20, RT-PCR) PMID:26859490; (TS28, RT-PCR) PMID:26859490; 2 more
- Ext1: (TS22, RNA in situ) PMID:14681479
- Yars1 (tyrosyl-tRNA synthetase 1): (TS22, RNA in situ) PMID:14681479
- Dlst: (TS22, RNA in situ) PMID:14681479
- Chrd: (TS22, RNA in situ) PMID:14681479
- Rspo2: (TS27, RT-PCR) PMID:23192966; (TS21, RT-PCR) PMID:23192966; 2 more
- C330002G04Rik (RIKEN cDNA C330002G04 gene): (TS22, RNA in situ) PMID:17540781
- Atp2b3: (TS22, RNA in situ) PMID:14681479
- Slc35g2: (TS23, RNA in situ) PMID:21267068
- Dvl2: (TS27, immunohistochemistry) PMID:29229865
- Dnajb9: (TS22, RNA in situ) PMID:14681479
- Dhx9: (TS23, RNA in situ) PMID:21267068
- Ache: (TS22, RNA in situ) PMID:14681479
- Acot1: (TS22, RNA in situ) PMID:14681479
- Tecpr1: (TS22, RNA in situ) PMID:17953485
- Tmc2 (transmembrane channel-like gene family 2): (TS28, RT-PCR) PMID:22105175; (TS28, RT-PCR) PMID:30108230; 5 more
- Hipk2 (homeodomain interacting protein kinase 2): (TS22, RNA in situ) PMID:14681479
- Mir182: (TS22, RNA in situ) PMID:21360794
- Ptgs2: (TS26, RT-PCR) PMID:26235979; (TS28, RT-PCR) PMID:26235979
- Nme1 (NME/NM23 nucleoside diphosphate kinase 1): (TS22, knock-in reporter) PMID:12848338
- Gpx6: (TS22, RNA in situ) PMID:14681479
- App: (TS22, RNA in situ) PMID:12466854; (TS22, RNA in situ) PMID:14681479
- Diablo: (TS23, immunohistochemistry) PMID:21722859; (TS28, immunohistochemistry) PMID:21722859
- Mpzl2: (TS27, immunohistochemistry) PMID:29982980; (TS25, RT-PCR) PMID:29982980; 1 more
- St6galnac4: (TS22, RNA in situ) PMID:14681479
- Cldn24: (TS23, RNA in situ) PMID:21267068
- Bmpr1b: (TS20, RNA in situ) PMID:7750489
- Hadha: (TS22, RNA in situ) PMID:14681479
- Fh1: (TS22, RNA in situ) PMID:14681479
- Epha3 (Eph receptor A3): (TS27, RT-PCR) PMID:12684176
- Ocm: (TS28, immunohistochemistry) PMID:30157434; (TS28, RT-PCR) PMID:31448880
- Ptgds: (TS23, RT-PCR) PMID:21519551; (TS25, RT-PCR) PMID:21519551; 2 more
- Cnmd: (TS23, RNA in situ) PMID:21267068
- Hsd11b1: (TS22, RNA in situ) PMID:14681479
- Bckdha: (TS22, RNA in situ) PMID:14681479
- Vamp2: (TS22, RNA in situ) PMID:14681479
- Zmat4: (TS23, RNA in situ) PMID:21267068
- Cnih3 (cornichon family AMPA receptor auxiliary protein 3): (TS22, RNA in situ) PMID:14681479
- Hes1: (TS22, RT-PCR) PMID:35451126; (TS26, immunohistochemistry) PMID:17823936
- Tff3: (TS22, RNA in situ) PMID:14681479
- Dazap1: (TS22, RNA in situ) PMID:14681479
- Plxnc1: (TS22, RNA in situ) PMID:17953485; (TS22, RNA in situ) PMID:14681479
- Dicer1 (dicer 1, ribonuclease type III): (TS22, RNA in situ) PMID:14681479
- Hk1: (TS22, RNA in situ) PMID:14681479
- Actc1: (TS22, RNA in situ) PMID:14681479
- Aass: (TS22, RNA in situ) PMID:14681479
- Papola (poly (A) polymerase alpha): (TS22, RNA in situ) PMID:14681479
- Map2k6: (TS22, RNA in situ) PMID:14681479
- Lhfpl5: (TS25, knock-in reporter) PMID:17876667; (TS28, knock-in reporter) PMID:30217595; 3 more
- Shc4: (TS20, RNA in situ) PMID:22948967
- Cwc27: (TS27, immunohistochemistry) PMID:40774603
- Pcsk1n: (TS22, RNA in situ) PMID:14681479
- Atp6v0d2: (TS28, RT-PCR) PMID:27085457
- Ptgis: (TS22, RNA in situ) PMID:14681479
- Tjp1: (TS27, immunohistochemistry) PMID:29229865; (TS28, immunohistochemistry) PMID:34265170
- Gas1: (TS20, RNA in situ) PMID:29139542; (TS22, RNA in situ) PMID:14681479; 1 more
- Lmod1: (TS25, RT-PCR) PMID:21519551; (TS23, RT-PCR) PMID:21519551; 1 more
- Map2k3: (TS22, RNA in situ) PMID:14681479
- Mef2c: (TS22, RNA in situ) PMID:14681479
- Mtpn: (TS22, RNA in situ) PMID:14681479
- Prdm16: (TS27, immunohistochemistry) PMID:35451126; (TS26, immunohistochemistry) PMID:35451126; 5 more
- Stmn4: (TS22, RNA in situ) PMID:14681479
- Pax7 (paired box 7): (TS22, RNA in situ) PMID:14681479; (TS22, RNA in situ) PMID:17953485
- Setd5: (TS22, RNA in situ) PMID:14681479
- Myo5c: (TS23, RNA in situ) PMID:21267068; (TS28, RT-PCR) PMID:30833597
- Plxna3: (TS22, RNA in situ) PMID:15661641; (TS22, RNA in situ) PMID:14681479
- Ogt: (TS22, RNA in situ) PMID:14681479
- Sfrp1: (TS22, RNA in situ) PMID:14681479; (TS20, RT-PCR) PMID:26859490; 5 more
- Mir376a: (TS27, RT-PCR) PMID:23136997; (TS23, RT-PCR) PMID:23136997; 1 more
- Gfi1: (TS27, knock-in reporter) PMID:18652815; (TS27, knock-in reporter) PMID:31077553; 7 more
- Zfp516: (TS22, RNA in situ) PMID:14681479
- Mthfd1l: (TS22, RNA in situ) PMID:14681479
- Epha8: (TS27, RT-PCR) PMID:12684176
- Mir194-1: (TS27, RT-PCR) PMID:28941704; (TS20, RT-PCR) PMID:28941704; 2 more
- Vav3: (TS23, RNA in situ) PMID:21267068
- Ano3 (anoctamin 3): (TS22, RNA in situ) PMID:19059364
- Tgfbr1: (TS22, RNA in situ) PMID:14681479
- Got2: (TS22, RNA in situ) PMID:14681479
- Cldn14: (TS22, RNA in situ) PMID:12466854
- Fasn: (TS22, RNA in situ) PMID:14681479
- Thrb: (TS22, RT-PCR) PMID:35451126; (TS27, RT-PCR) PMID:21878515; 2 more
- Csnk2a2: (TS22, RNA in situ) PMID:14681479
- Slc38a10: (TS22, RNA in situ) PMID:14681479
- Gab1: (TS28, immunohistochemistry) PMID:29408807; (TS27, knock-in reporter) PMID:29408807
- Pvalb: (TS22, RNA in situ) PMID:14681479; (TS28, immunohistochemistry) PMID:30108230; 1 more
- Fgf9: (TS22, RNA in situ) PMID:14681479
- Hprt1: (TS22, RNA in situ) PMID:14681479
- Cdk1: (TS22, RNA in situ) PMID:14681479
- Mogs: (TS22, RNA in situ) PMID:14681479
- Nr1d2: (TS22, RNA in situ) PMID:14681479
- Ehhadh: (TS22, RNA in situ) PMID:14681479
- Atp8a1: (TS22, RNA in situ) PMID:14681479
- Vangl1: (TS22, immunohistochemistry) PMID:18296642
- Acaa2: (TS22, RNA in situ) PMID:14681479
- Foxl1: (TS22, RNA in situ) PMID:14681479
- Slc45a3 (solute carrier family 45, member 3): (TS22, RNA in situ) PMID:14681479
- Ndufa6: (TS22, RNA in situ) PMID:14681479
- Sdhc: (TS22, RNA in situ) PMID:14681479
- Ifngr2: (TS22, RNA in situ) PMID:12466854; (TS22, RNA in situ) PMID:14681479
- Aldh8a1: (TS28, RT-PCR) PMID:16615129; (TS26, RT-PCR) PMID:16615129
- Nkx2-4: (TS22, RNA in situ) PMID:14681479
- Sh3gl3 (SH3-domain GRB2-like 3): (TS22, RNA in situ) PMID:10816441
- Ctnnb1: (TS28, immunohistochemistry) PMID:15078071; (TS22, immunohistochemistry) PMID:16962386; 1 more
- Fgf10: (TS27, RNA in situ) PMID:12761848; (TS22, RT-PCR) PMID:35451126; 1 more
- Ltbp3: (TS24, RNA in situ) PMID:25669657
- Slc9a1 (solute carrier family 9 (sodium/hydrogen exchanger), member 1): (TS22, RNA in situ) PMID:14681479
- Jarid2 (jumonji and AT-rich interaction domain containing 2): (TS22, RNA in situ) PMID:14681479
- Galnt9: (TS22, RNA in situ) PMID:14681479
- Ntm: (TS22, RNA in situ) PMID:14681479
- Cs: (TS22, RNA in situ) PMID:14681479
- Gys1: (TS22, RNA in situ) PMID:14681479
- Gale: (TS22, RNA in situ) PMID:14681479
- Vps26c: (TS22, RNA in situ) PMID:12466854
- P4hb: (TS22, RNA in situ) PMID:14681479
- Lmo2: (TS22, RNA in situ) PMID:14681479
- Ccer2: (TS23, RNA in situ) PMID:21267068
- Chsy1: (TS22, RNA in situ) PMID:14681479
- Kyat1: (TS22, RNA in situ) PMID:14681479
- Bnip3l: (TS22, RNA in situ) PMID:14681479
- Uqcrh (ubiquinol-cytochrome c reductase hinge protein): (TS22, RNA in situ) PMID:14681479
- Syt2: (TS22, RNA in situ) PMID:14681479
- Stmn3: (TS22, RNA in situ) PMID:14681479
- Arhgap5: (TS22, RNA in situ) PMID:17953485; (TS22, RNA in situ) PMID:14681479
- Dpp4: (TS23, RNA in situ) PMID:21267068
- Mcm5: (TS22, RNA in situ) PMID:14681479
- Tmprss3: (TS28, RNA in situ) PMID:37663645; (TS22, RNA in situ) PMID:12466854
- Macroh2a1: (TS22, RNA in situ) PMID:14681479
- E2f4: (TS22, RNA in situ) PMID:14681479
- Pde8a: (TS22, RNA in situ) PMID:14681479
- Pkm: (TS22, RNA in situ) PMID:14681479
- Cldn9: (TS28, RNA in situ) PMID:34265170; (TS27, RNA in situ) PMID:34265170; 3 more
- Ugdh: (TS22, RNA in situ) PMID:14681479
- Septin11: (TS28, RT-PCR) PMID:22575789
- Ptprd: (TS22, RNA in situ) PMID:14681479
- Cdo1: (TS22, RNA in situ) PMID:14681479
- Mga: (TS20, knock-in reporter) PMID:29066359
- Fgfr2: (TS27, RT-PCR) PMID:11335076; (TS22, RNA in situ) PMID:14681479; 1 more
- Cdh1: (TS23, immunohistochemistry); (TS22, RNA in situ) PMID:14681479
- Pla2g2f: (TS22, RNA in situ) PMID:14681479
- Cdkn1b: (TS24, immunohistochemistry) PMID:16538679; (TS21, RT-PCR) PMID:22159122; 16 more
- Srpk1: (TS22, RNA in situ) PMID:14681479
- Ush1g: (TS28, RT-PCR) PMID:12588793; (TS27, RNA in situ) PMID:12588793
- Slc26a2: (TS22, RNA in situ) PMID:14681479
- Runx1 (runt related transcription factor 1): (TS22, RNA in situ) PMID:12466854
- Tcf7: (TS22, RNA in situ) PMID:14681479
- Map1lc3a: (TS26, western) PMID:26235979; (TS28, western) PMID:26235979
- Snx22: (TS23, RNA in situ) PMID:21267068
- Sox10: (TS20, knock-in reporter) PMID:23684581; (TS23, immunohistochemistry) PMID:23684581; 5 more
- Hsd11b2: (TS22, RNA in situ) PMID:14681479; (TS23, RNA in situ) PMID:21267068
- Zfp503: (TS22, RNA in situ) PMID:14681479
- Mir224 (microRNA 224): (TS27, RNA in situ) PMID:24470395
- Rps6ka2: (TS22, RNA in situ) PMID:14681479
- Id3: (TS25, RNA in situ) PMID:7547505
- Krt18: (TS23, RNA in situ) PMID:21267068
- Trhr: (TS22, RNA in situ) PMID:14681479
- Kcnq4: (TS27, RT-PCR) PMID:16207888; (TS28, immunohistochemistry) PMID:30108230; 5 more
- Cox4i2: (TS22, RNA in situ) PMID:14681479
- Slco4c1: (TS22, RNA in situ) PMID:14681479
- C1qtnf12: (TS23, RNA in situ) PMID:21267068
- Phgdh: (TS22, RNA in situ) PMID:14681479
- Aff4: (TS22, RNA in situ) PMID:14681479
- Otogl (otogelin-like): (TS28, RT-PCR) PMID:23122586; (TS25, RNA in situ) PMID:23122586; 2 more
- Cbfb: (TS22, RNA in situ) PMID:14681479
- Fgf7: (TS27, RT-PCR) PMID:11335076
- Ptx3: (TS27, western) PMID:24470395
- Scaf4: (TS22, RNA in situ) PMID:12466854; (TS22, RNA in situ) PMID:14681479
- Acot2: (TS22, RNA in situ) PMID:14681479
- Rpp14: (TS22, RNA in situ) PMID:14681479
- Ncf1: (TS22, RNA in situ) PMID:14681479
- Cachd1 (cache domain containing 1): (TS28, RNA in situ) PMID:34388681
- Fgfr3: (TS23, RNA in situ) PMID:18652815; (TS23, RNA in situ) PMID:20131355; 2 more
- Mtcl3: (TS22, RNA in situ) PMID:14681479
- Prkaca (protein kinase, cAMP dependent, catalytic, alpha): (TS22, RNA in situ) PMID:14681479
- Vim: (TS22, RNA in situ) PMID:14681479
- Cdc14a (CDC14 cell division cycle 14A): (TS22, RNA in situ) PMID:14681479
- Arid1b: (TS22, RNA in situ) PMID:14681479
- Pts (6-pyruvoyl-tetrahydropterin synthase): (TS22, RNA in situ) PMID:14681479
- Gria2: (TS28, immunohistochemistry) PMID:35727972
- Cmpk1: (TS22, RNA in situ) PMID:14681479
- Mgat2: (TS22, RNA in situ) PMID:14681479
- Csrp1: (TS22, RNA in situ) PMID:14681479
- Cnih2: (TS22, RNA in situ) PMID:14681479
- Neo1: (TS22, RNA in situ) PMID:14681479
- Gsta4: (TS23, RNA in situ) PMID:21267068; (TS22, RNA in situ) PMID:14681479
- Myo1c: (TS27, RT-PCR) PMID:19339464; (TS28, RT-PCR) PMID:19339464; 2 more
- Drd2: (TS22, RNA in situ) PMID:14681479
- BB283400: (TS24, RT-PCR) PMID:28819115; (TS27, RT-PCR) PMID:28819115; 1 more
- Cyp26b1 (cytochrome P450, family 26, subfamily b, polypeptide 1): (TS26, RT-PCR) PMID:16615129; (TS26, RNA in situ) PMID:16615129; 3 more
- Syt1: (TS22, RNA in situ) PMID:14681479
- Igf1 (insulin-like growth factor 1): (TS27, RT-PCR) PMID:22159122; (TS24, RT-PCR) PMID:22159122; 1 more
- Coch: (TS23, RNA in situ) PMID:21267068

Further genes annotated to more specific terms (202):
2610042L04Rik, Acvr2a, Acvr2b, Adamts9, Adcy6, Adgrv1, Aimp1, Akr1c6, Akt1, Alcam, Alk, Amer1, Amer2, Amer3, Angptl4, Anks4b, Ano10, Ano8, Aqp2, Arhgap12, Arhgef11, Arnt, Arnt2, Atxn3, Axin2,
Bcl11b, Bglap, Bmp6, Bmp7, Bsnd, Casp3, Ccn2, Cd164l2, Cd44, Celsr1, Ces1d, Cfap126, Chd8, Chrna1, Cib2, Cldn11, Cltc, Col11a2, Col27a1, Col2a1, Csnk1d, Cthrc1, Ctnnd1, Cycs, Dab2,
Dag1, Dgkd, Diaph2, Dtna, Dusp7, Emcn, Emx2, Enah, Epb41, Erbb3, Erbb4, Espn, Esrp1, Etl4, Etv4, Etv5, Eya2, Ezh2, Fat1, Fat3, Fgf16, Fktn, Flnb, Fn1, Fut4,
Fzd9, Gba1, Gjb6, Gli1, Gm10340, Gng8, Gpc6, Gpx2, Grhl3, Gria3, Grp, Grxcr2, Hes3, Hey1, Hey2, Heyl, Hmx2, Homer1, Homer2, Homer3, Htra1, Igdcc3, Inhba, Itgb4, Kcnq1,
Kncn, Lgr5, Lgr6, Limch1, Lmo7, Lmod3, Lrig2, Lsm14b, Macrod2, Madd, Map3k7, Mir140, Mir15a, Mir183, Mir200b, Mir429, Mir6715, Mir96, Mitf, Mmp16, Muc16, Mycl, Myo9a, Myt1, Ncoa1,
Nherf1, Nherf2, Nhlh1, Nnat, Nox3, Npnt, Npy, Nr3c1, Ocrl, Olig1, Olig3, Ostf1, Otoa, Otos, Panx3, Pcdh1, Pcsk5, Pecam1, Phactr4, Pitpnm1, Plxdc2, Plxna1, Plxna4, Pmch, Porcn,
Ppib, Prph, Prps1, Prss23, Pten, Rac1, Ralgps2, Rassf9, Rbm24, Rpgrip1l, Rpl19, Rprm, Sec22c, Sec24b, Shank1, Shc3, Shroom2, Slc12a6, Slc17a8, Slc18a3, Slc2a1, Slc4a10, Slc4a7, Smad5, Smad6,
Smad7, Smad9, Smarcc2, Snx9, Sox12, Sox4, Sp1, Sparcl1, Sptan1, Sptb, Sptbn1, Sptbn2, Strip2, Tbx18, Tbx2, Tdg, Tjp2, Tmem132a, Tmem67, Tnfrsf19, Triobp, Tspyl2, Ush2a, Vezt, Vil1,
Whrn, Wls

Structure: cochlea
Identifier: EMAPA:17597
Parent terms: part of inner ear
Child terms with annotated genes: cochlear duct (346); organ of Corti (207); cochlea epithelium (276); osseus cochlea (32)
